SATB2 (SATB homeobox 2)
Homo sapiens, ChEA3 tissue library, hematopoietic

Content: genes co-expressed with the factor in samples of this tissue

Co-expressed genes (300):
DUSP5P1, PITX1, HMX2, KIRREL2, PCDH11X, APOC2, MYO6, KCNN2, IGF1, DLX1, RP11-350O14.18, MYBPH, RP11-568K15.1, PTGIS, AC012454.4, TRPM4, NKD2, RP11-44F14.1, DRAXIN, DTNA, PPP1R27, FCAMR, WNT7B, ONECUT2, ACSM2A,
VSTM4, CHST6, PLA2G4C, SAMD5, RP11-617J18.1, BMPR1A, ABCA8, DUXAP2, TSPAN10, SLC29A4, POPDC1, GIPR, BARX1, WNT6, NPFFR1, ZNF283, DNAH7, KCNQ3, PDP2, TNIP3, PIGR, SLC25A16, RP11-382D8.5, FARP1, SLC28A2,
HAP1, ZNF843, PHACTR3, DACT3, GJC1, SNX3P1X, RNF207, RP11-231P20.2, MRPS36P2, ZIC2, FBLIM1, SSTR2, ASS1, SDC2, RIMS2, AGMAT, HMX3, SLC51A, MOGAT3, LRRC2, CTCFL, ALDH1L2, ZNF382, GGT6, MAST1,
TONSL, OPA3, SLC7A2, CTD-2554C21.2, HES2, SASH1, GHR, MGAT4C, USHBP1, LGI1, HAMP, SLC38A6, STMND1, C2orf80, DUTP3, HSPA4L, ZBTB8B, MAN1C1, ZNF221, ZNF713, ZNF385C, SYNPO2L, GFOD2, TCF23, PDE4C,
THSD4, MOBP, FITM2, RP11-761N21.2, RP11-597G23.1, NDUFB10P2, RP5-1166A24.1, TMEM130, CA5A, PLPP2, OTUD7B, SLC30A3, NPHP1, COLEC12, INHBE, TRIM16L, RPLP0P2, RFTN2, UQCRFS1P2, APBA3, RPL21P135, TLCD2, GOSR1, CATSPERB, YWHAQP5,
IBSP, PRELP, GEMIN6, SPIRE2, TMEM119, SHOX2, DSEL, ZNF674, C2CD4A, DMP1, CCDC27, RP11-500K19.2, MEPE, CFAP92, SLIRP-OT1, GSTM3P1, VDAC2P1, TFAP4, SLC6A4, TEX9, EML1, SCN3B, NOS2P3, SLC7A14, WTIP,
SCIN, LINC03042, ZNF19, PLA2R1, GPR85, KCTD19, TYRO3, FUT2, KCNK3, GTF2IRD1, MRPS33, HOXA13, CPM, TACC2, ANKRD20A19P, GTF2IRD2, RP11-648O15.1, CTC-830E23.1, NCR3LG1, NPTXR, CEACAM19, LGR4, ZNF157, CFAP74, FBXO27,
MOCOS, CLCN2, SBSPON, ONECUT3, ADAM29, MAGI2, PRKN, PCDHGA6, C3orf70, ZDHHC8BP, MOCS3, ZNF483, PARVA, AC016712.1, FFAR4, RP13-130D24.1, XKRYP4, XKRYP5, NOS1, LASP1NB, TEX15, FOXP2, RP11-15G8.1, FAM227A, HYAL4,
ABCB5, NAALADL2, ZNF969P, RP13-198D9.4, FAT1, RAB36, ZNF519, DNAL1, NICN1, DCBLD1, ZFP42, CCDC30, SULT2A1, ADAMTS4, CHDH, CCDC38, CTD-3074O7.7, TMEM213, WDR31, ANKS4B, CLASP2, RP11-339B9.1, TMPRSS11B, ZNF774, AC073065.3,
CACNA1A, AP002962.1, ZNF99, PTPN3, DLX5, MRPS17P1, KCNE4, SIX4, ITGA1, CTC-543D15.1, LRRIQ1, NMNAT1, IGHVII-28-2, PTGR2, VASH2, SOX13, ATP6V0D2, FBXO48, DENND2A, CAMK2B, NEUROG3, TIFAB, PCDHB1, TNNT2, MYO15A,
MARVELD3, CDKL5, SLC60A2, FIBCD1, FER1L4, LARP6, RBM22P2, MYLK3, STRA6, BSND, SORBS2, TRPV3, P2RX5-TAX1BP3, GADL1, PRR27, ZNF490, MLPH, ZNF114, ZNF532, AS3MT, TMEM134, SPATA6L, KAZN, C9orf85, CDON,
PLA2G4D, IRX3, KCNH6, CRIPTOP1, CNTNAP5, AC009967.3, AC092718.1, KSR2, ENPP1, RP11-44D5.1, TRIM73, CTD-2245F17.3, PRR19, PHYHD1, GPLD1, PLXNA3, SYCP3, EFCAB12, HERC2P8, ARHGEF4, SPDYE9, EFHB, NETO2, PROSER3, AHRR
